Disease: kidney cancer
Species: Xenopus laevis
Database: Alliance of Genome Resources disease annotations
Description: A urinary system cancer that is located in the kidney.
Identifier: DOID:263
Synonyms: cancer of kidney; cancer of the kidney; kidney cancers; malignant neoplasm of kidney except pelvis; malignant tumour of kidney; renal cancer
Parent terms: is a urinary system cancer; is a Kidney Neoplasms
Child terms with annotated genes: nephroblastoma (77); childhood kidney cancer (6); renal carcinoma (313)
Further genes annotated only to more specific terms: 353
Evidence codes: IEA electronic annotation

Associated genes (4):
- fgf9.S (fibroblast growth factor 9 S homeolog): implicated via orthology, IEA based on FGF9 (Hsa)
- ppargc1a.L (PPARG coactivator 1 alpha L homeolog): marker via orthology, IEA based on PPARGC1A (Hsa)
- ppargc1a.S (PPARG coactivator 1 alpha S homeolog): marker via orthology, IEA based on PPARGC1A (Hsa)
- fgf9.L (fibroblast growth factor 9 L homeolog): implicated via orthology, IEA based on FGF9 (Hsa)
